Relations of Homo sapiens OR8G1 in curated interaction databases, through Pathway Commons

OR8G1 interacts with PRKN (BioGRID) [PMID 35256949].